Cell type: Hematopoietic cells, Embryos
Species: Homo sapiens
Database: singleCellBase
Subtypes: Hematopoietic-related cells
Papers: Tracing the first hematopoietic stem cell generation in human embryo by single-cell RNA sequencing
Tissue: Embryos

Markers, PMID 31501518 (2):
SPI1, SPINK2
